Organism: Rattus norvegicus
Source: miEAA, GO Annotations mature

microRNAs (9):
rno-miR-450a-5p, rno-miR-145-5p, rno-miR-21-5p, rno-miR-181d-5p, rno-miR-1b, rno-miR-25-3p, rno-miR-142-3p, rno-miR-101b-3p, rno-miR-24-2-5p

microRNA set: negative regulation of cardiac muscle hypertrophy (GO:0010614)
